Organism: Homo sapiens
Source: CellMarker 2.0
Tissue: Heart
Condition: normal

Marker genes (3):
- NOTCH3 (notch receptor 3): experiment (PMID 35258704)
- TAGLN (transgelin): experiment (PMID 35258704)
- RGS5 (regulator of G protein signaling 5): experiment (PMID 35258704)

Cell type: Progenitor cell, Heart
Cell Ontology: CL:0011026
Papers: Uncovering the molecular identity of cardiosphere-derived cells (CDCs) by single-cell RNA sequencing. Basic research in cardiology 2022 (PMID 35258704)
